GO term: mRNA 3'-UTR AU-rich region binding
Species: Sus scrofa
Database: Gene Ontology annotations
Description: Binding to a region containing frequent adenine and uridine bases within the 3' untranslated region of a mRNA molecule or in pre-mRNA intron. The ARE-binding element consensus is UUAUUUAUU. ARE-binding proteins control the stability and/or translation of mRNAs.
Identifier: GO:0035925
Synonyms: adenylate/uridylate-rich element binding; mRNA 3'-UTR adenylate/uridylate-rich element binding
Parent terms: is a mRNA 3'-UTR binding
Aspect: molecular function
Evidence codes: IBA biological aspect of ancestor; IEA electronic annotation

Genes annotated directly: enables, IBA; IEA (4):
EXOSC8, EXOSC9, TIA1, ZFP36L1

Genes annotated directly: enables, IEA (10):
- APOBEC1 (apolipoprotein B mRNA editing enzyme catalytic subunit 1)
- ARID5A (AT-rich interaction domain 5A)
- ELAVL3 (ELAV like RNA binding protein 3)
- ELAVL4 (ELAV like RNA binding protein 4)
- EXOSC4 (exosome component 4)
- FXR1 (FMR1 autosomal homolog 1)
- ILF3 (interleukin enhancer binding factor 3)
- MEX3D (mex-3 RNA binding family member D)
- ZFP36 (ZFP36 ring finger protein)
- ZFP36L2 (ZFP36 ring finger protein like 2)

Genes annotated directly: enables, IBA (4):
- TIAL1 (TIA1 cytotoxic granule associated RNA binding protein like 1)
- EXOSC7 (exosome component 7)
- F1SF34
- A0A8W4FJX4
